abnormal multiciliated epidermal cell
Xenopus tropicalis, Xenbase phenotype annotations

Abnormality of multiciliated epidermal cell.

Identifier: XPO:0100975
Synonyms: abnormality of multiciliated epidermal cell

Genes whose perturbation gives this phenotype (2):
- nup205 (nucleoporin 205kDa): morpholino injection PMID:33065118
- nup93 (nucleoporin 93kDa): morpholino injection PMID:33065118
